Organism: Homo sapiens
Source: Gene Ontology annotations
Aspect: biological process
Evidence codes: IMP mutant phenotype

Genes annotated directly (1):
- MYO1A (myosin IA): involved in, IMP PMID:8692943

Further genes annotated to more specific terms (118):
ACTN4, AP1G1, AP3B1, AP3B2, AP3D1, AP3M1, AP3M2, AP3S1, AP3S2, ARL6, BBS2, BBS4, BBS5, BBS7, BICDL1, BICDL2, BLOC1S1, BLOC1S2, BLOC1S3, BLOC1S4, BLOC1S5, BLOC1S6, BSN, BTBD8, CADPS,
CADPS2, CCDC186, CDH2, CDK5, CDR2L, CLN3, COPS5, CTBP1, CTNNB1, DNM1, DNM2, DNM3, DTNBP1, DYNC1I1, F8A1, FNBP1L, FYCO1, GPR143, HAP1, HTT, IKBKG, ITGA4, KIF13A, KIF16B, KIF1A,
KIF1B, KIF1C, KIF28P, KIF3A, KIF3B, KIF5A, KIF5B, KIF5C, KIFAP3, KIFC2, LIMK2, LIN7A, LIN7B, LIN7C, MAP2K1, MKKS, MLPH, MREG, MX1, MX2, MYO5A, NDE1, NDEL1, NLGN1, NRXN1,
OPN3, PAFAH1B1, PCLO, PDZD11, PPFIA2, RAB11A, RAB11B, RAB17, RAB1A, RAB27A, RAB3A, SCRIB, SHROOM2, SNAP25, SNAPIN, SNCA, SPG11, STXBP1, STXBP2, STXBP3, SYBU, SYN1, SYN2, SYN3, SYNDIG1,
SYNJ1, SYT11, SYT4, TANC2, TESK1, TMEM230, TOR1A, TRAK1, TRAK2, TRIM46, TSG101, UNC13A, UNC13B, UNC13C, VAMP7, VPS33A, VPS33B, WASL

GO term: vesicle localization
Any process in which a vesicle or vesicles are transported to, and/or maintained in, a specific location.
Identifier: GO:0051648
Synonyms: cytoplasmic vesicle localization; establishment and maintenance of vesicle localization; vesicle localisation
Parent terms: is a organelle localization
Child terms with annotated genes: secretory granule localization (18); establishment of vesicle localization (103); pigment granule localization (23); synaptic vesicle localization (53)
